# peroxisome inheritance

Organism: Nakaseomyces glabratus CBS 138
Source: Gene Ontology annotations
Aspect: biological process
Evidence codes: IEA electronic annotation; ISO sequence orthology

The acquisition of peroxisomes by daughter cells from the mother cell after replication. In Saccharomyces cerevisiae, the number of peroxisomes cells is fairly constant; a subset of the organelles are targeted and segregated to the bud in a highly ordered, vectorial process. Efficient segregation of peroxisomes from mother to bud is dependent on the actin cytoskeleton, and active movement of peroxisomes along actin filaments is driven by the class V myosin motor protein, Myo2p.

Genes annotated directly (2):
- CAGL0H04455g: acts upstream of or within, IEA
- PEX3 (Pex3p): acts upstream of or within, ISO PMID:16978390

Identifier: GO:0045033
Parent terms: is a peroxisome organization; is a organelle inheritance
